GO term: U1 snRNP
Species: Macaca mulatta
Database: Gene Ontology annotations
Description: A ribonucleoprotein complex that contains small nuclear RNA U1, a heptameric ring of Sm proteins, as well as several proteins that are unique to the U1 snRNP, most of which remain associated with the U1 snRNA both while the U1 snRNP is free or assembled into a series of spliceosomal complexes.
Identifier: GO:0005685
Synonyms: snRNP U1
Parent terms: is a spliceosomal snRNP complex
Aspect: cellular component
Evidence codes: IBA biological aspect of ancestor; IEA electronic annotation; ISS sequence or structural similarity

Genes annotated directly (7):
- SNRPD1 (small nuclear ribonucleoprotein D1 polypeptide): part of, IEA; IBA
- SNRPF (small nuclear ribonucleoprotein polypeptide F): part of, IEA
- AMDHD1 (amidohydrolase domain containing 1): part of, IEA
- LUC7L (LUC7 like): part of, IEA; IBA
- LUC7L3 (LUC7 like 3 pre-mRNA splicing factor): part of, IEA; IBA
- LUC7L2 (LUC7 like 2, pre-mRNA splicing factor): part of, IEA
- SNRPC (small nuclear ribonucleoprotein polypeptide C): part of, IBA; IEA; ISS

Genes annotated directly: part of, IBA; IEA (7):
- LOC711104
- SNRNP70 (small nuclear ribonucleoprotein U1 subunit 70)
- SNRPA (small nuclear ribonucleoprotein polypeptide A)
- SNRPB (small nuclear ribonucleoprotein polypeptides B and B1)
- SNRPD2 (small nuclear ribonucleoprotein D2 polypeptide)
- SNRPE (small nuclear ribonucleoprotein polypeptide E)
- SNRPG (small nuclear ribonucleoprotein polypeptide G)

Genes annotated directly: part of, IBA (8):
- A0A5F7ZYR7
- A0A5F8ABQ2
- PRPF39 (pre-mRNA processing factor 39)
- PRPF40A (pre-mRNA processing factor 40 homolog A)
- PRPF40B (pre-mRNA processing factor 40 homolog B)
- SNRPB2 (small nuclear ribonucleoprotein polypeptide B2)
- SNRPD3 (small nuclear ribonucleoprotein D3 polypeptide)
- SNRPN (small nuclear ribonucleoprotein polypeptide N)
